GO0006516 glycoprotein catabolic process
Homo sapiens, miEAA, miRWalk GO mature

microRNAs (12):
hsa-miR-186-5p hsa-miR-142-3p hsa-miR-16-5p hsa-miR-15b-5p hsa-miR-98-5p hsa-miR-17-5p hsa-miR-155-5p hsa-miR-335-5p hsa-miR-23a-3p hsa-miR-30c-5p hsa-let-7b-5p hsa-miR-29a-3p
